Gene list: increased keratinocyte proliferation
Species: Mus musculus (genes given as human orthologs)
Database: Harmonizome dataset MPO Gene-Phenotype Associations
Description: increase in the expansion rate of keratinocytes by cell division (Mammalian Phenotype Ontology, MP_0009583)
Link: http://www.informatics.jax.org/searches/Phat.cgi?id=MP:0009583
Set type: phenotype
Association: gene-phenotype associations from phenotyping studies of knockout mice
Measurement: association by various assays depending on phenotype

Genes (18):
- RASSF9 (Ras association domain family member 9)
- CST6 (cystatin E/M)
- KDF1 (keratinocyte differentiation factor 1)
- RELB (RELB proto-oncogene, NF-kB subunit)
- PAQR3 (progestin and adipoQ receptor family member 3)
- CHUK (component of inhibitor of nuclear factor kappa B kinase complex)
- GRHL3 (grainyhead like transcription factor 3)
- CTSV (cathepsin V)
- KRT9 (keratin 9)
- CYLD (CYLD lysine 63 deubiquitinase)
- KLF10 (KLF transcription factor 10)
- SLC27A4 (solute carrier family 27 member 4)
- PKP3 (plakophilin 3)
- SGPP1 (sphingosine-1-phosphate phosphatase 1)
- LRIG1 (leucine rich repeats and immunoglobulin like domains 1)
- SHARPIN (SHANK associated RH domain interactor)
- PPARD (peroxisome proliferator activated receptor delta)
- IRF6 (interferon regulatory factor 6)
